abnormal submandibular gland physiology
Mus musculus, Mouse Genome Informatics, Mammalian Phenotype annotations of single-gene genotypes

any functional anomaly of either of the large major salivary glands situated beneath the mandible

Identifier: MP:0013300
Parent terms: is a abnormal major salivary gland physiology
Child terms with annotated genes: submandibular gland inflammation (6)

Genes whose perturbation gives this phenotype (3):
- Chrm3 (cholinergic receptor, muscarinic 3, cardiac): Chrm3<tm1Mmt>/Chrm3<tm1Mmt> PMID:15146045
- Six1 (sine oculis-related homeobox 1): Six1<tm1Kwk>/Six1<tm1Kwk> PMID:19371398
- Trpc1 (transient receptor potential cation channel, subfamily C, member 1): Trpc1<tm1Lbi>/Trpc1<tm1Lbi> PMID:17956991

Further genes annotated to more specific terms (6):
Traf3ip2, Aire, Ccl21a, Fas, Ccr7, Il12rb2
